Organism: Saccharomyces cerevisiae
Source: YeastEnrichr library KEGG 2019
Set type: genes taking part in a curated pathway

Genes (39):
ATH1, BGL2, EMI2, EXG1, EXG2, FKS1, FKS3, GDB1, GLC3, GLG1, GLG2, GLK1, GPH1, GSC2, GSY1, GSY2, HXK1, HXK2, IMA1, IMA2, IMA3, IMA4, IMA5, MAL12, MAL32,
NTH1, NTH2, PGI1, PGM1, PGM2, PRM15, SGA1, SPR1, SUC2, TPS1, TPS2, TPS3, TSL1, UGP1

Gene set: Starch and sucrose metabolism
